Perrault syndrome type 1
Homo sapiens, Orphanet rare diseases and associated genes

A form of Perrault syndrome characterized by sensorineural hearing loss and ovarian dysgenesis in females. No neurological features are observed. Hearing loss is sensorineural, generally bilateral, prelingual, progressive, sometimes asymmetric and manifests with variable severity (mild to profound). Majority of the cases have primary amenorrhea.

Identifier: ORPHA:642945
Parent terms: is a Perrault syndrome

Associated genes (10):
- CLPP (caseinolytic mitochondrial matrix peptidase proteolytic subunit): disease-causing germline mutation(s), PMID:26970254
- DAP3 (death associated protein 3): disease-causing germline mutation(s), PMID:39701103
- ERAL1 (Era like 12S mitochondrial rRNA chaperone 1): disease-causing germline mutation(s), PMID:26970254
- GGPS1 (geranylgeranyl diphosphate synthase 1): disease-causing germline mutation(s), PMID:32403198
- HARS2 (histidyl-tRNA synthetase 2, mitochondrial): disease-causing germline mutation(s), PMID:21464306
- HSD17B4 (hydroxysteroid 17-beta dehydrogenase 4): disease-causing germline mutation(s), PMID:20673864
- LARS2 (leucyl-tRNA synthetase 2, mitochondrial): disease-causing germline mutation(s), PMID:23541342
- PRORP (protein only RNase P catalytic subunit): disease-causing germline mutation(s) (loss of function), PMID:34715011
- RMND1 (required for meiotic nuclear division 1 homolog): disease-causing germline mutation(s), PMID:34338890
- TWNK (twinkle mtDNA helicase): disease-causing germline mutation(s), PMID:25355836
